Term: brain cancer cell
Species: Mus musculus
Database: TISSUES (Jensen lab), knowledge channel; confidence from 1 to 5
Description: Cancer cell of the central information processing center of the body. Tumors in the brain can be malignant or benign, and can occur at any age. Only malignant tumors are cancerous. Primary brain tumors cancer initially forms in the brain tissue. Secondary brain tumors cancers are cancers that have spread to the brain tissue (metastasized) from elsewhere in the body. Secondary brain cancer is named for the organ or tissue in which the cancer begins, such as lung cancer with secondary brain metastasis.
Identifier: BTO:0001573
Aspect: BrendaTissueOBO

Genes annotated directly (1):
- Emp1 (epithelial membrane protein 1): confidence 4, UniProtKB-RC
